immunodeficiency 10
Xenopus laevis, Alliance of Genome Resources disease annotations

A T cell and NK cell immunodeficiency characterized by onset in childhood of recurrent infections due to defective T- and NK-cell function that has material basis in homozygous mutation in the STIM1 gene on chromosome 11p15.4.

Identifier: DOID:0111970
Synonyms: CID due to STIM1 deficiency; combined immunodeficiency due to STIM1 deficiency; IMD10; Immune Dysfunction with T-Cell Inactivation due to Calcium Entry Defect 2; STIM1 deficiency
Parent terms: is a autosomal recessive disease; is a T cell and NK cell immunodeficiency; is a severe combined immunodeficiency
Evidence codes: IEA electronic annotation

Associated genes (2):
- stim1.L (stromal interaction molecule 1 L homeolog): implicated via orthology, IEA based on STIM1 (Hsa)
- stim1.S (stromal interaction molecule 1 S homeolog): implicated via orthology, IEA based on STIM1 (Hsa)
